# fluoropyrimidine

Organism: Homo sapiens
Source: Harmonizome dataset GeneRIF Biological Term Annotations
Set type: biological term
Association: gene-biological term associations from literature-supported statements describing functions of genes
Measurement: association by literature curation

Genes (11):
- CDA (cytidine deaminase)
- DPYD (dihydropyrimidine dehydrogenase)
- EGFR (epidermal growth factor receptor)
- ERBB2 (erb-b2 receptor tyrosine kinase 2)
- FPGS (folylpolyglutamate synthase)
- HNRNPH1 (heterogeneous nuclear ribonucleoprotein H1)
- HNRNPH2 (heterogeneous nuclear ribonucleoprotein H2)
- HRAS (HRas proto-oncogene, GTPase)
- MTHFR (methylenetetrahydrofolate reductase)
- TYMP (thymidine phosphorylase)
- TYMS (thymidylate synthetase)
